GO term: adenylosuccinate synthase activity
Species: Saccharomyces cerevisiae S288C
Database: Gene Ontology annotations
Description: Catalysis of the reaction: L-aspartate + GTP + IMP = N(6)-(1,2-dicarboxyethyl)-AMP + GDP + 3 H+ + phosphate.
Identifier: GO:0004019
Parent terms: is a ligase activity, forming carbon-nitrogen bonds
Aspect: molecular function
Evidence codes: IBA biological aspect of ancestor; IDA direct assay; IEA electronic annotation; IMP mutant phenotype; RCA reviewed computational analysis

Genes annotated directly (1):
- ADE12 (adenylosuccinate synthase): enables, IDA PMID:10417315; IMP PMID:5807803; IDA PMID:8706758; IEA; 5 more
